# ethmoid bone

Organism: Homo sapiens
Source: Harmonizome dataset TISSUES Text-mining Tissue Protein Expression Evidence Scores
Set type: tissue
Association: protein-tissue associations from automated text-mining of biomedical literature
Measurement: association by text-mining

An irregularly shaped, spongy bone that provides the floor of the front part of the skull and the roof of the nose. The ethmoid bone consists of two masses of thin plates enclosing air cells and looks like a sieve. (BRENDA Tissue and Enzyme Source Ontology, BTO_0004140)

Genes (55):
GNRH1 MCM8 ANGPTL7 ERC1 ANOS1 SERPINB3 FBN2 OR10R2 SEPTIN2 ADGRV1 LYVE1 TF OR4F29 MYOC NPAT CRLF1 FCGR3A B3GAT1 SALL4 DCXR TFAP2A GOLPH3 RCVRN GAS6 CNTN2
GALC PIDD1 FBN1 SUCLG2 ALB IL11 MYEF2 CALB2 MGAT5 ACP3 PGRMC1 FLNA OLIG2 CD6 CALB1 SPP1 CXCL12 SYP AQP1 ENO2 ITGB2 MKI67 GAP43 GFAP CTSL
NCAM1 PTGS1 NOTCH1 ALK CD59
